positive regulation of connective tissue replacement (GO:1905205)
Mus musculus, miEAA, GO Annotations indirect mature

microRNAs (14):
mmu-let-7b-5p, mmu-miR-122-5p, mmu-miR-136-5p, mmu-miR-148a-3p, mmu-miR-24-3p, mmu-miR-30e-5p, mmu-miR-324-3p, mmu-miR-3473c, mmu-miR-466i-3p, mmu-miR-494-3p, mmu-miR-499-5p, mmu-miR-511-3p, mmu-miR-582-5p, mmu-miR-669f-3p
